Organism: Homo sapiens
Source: ChEA3, GTEx co-expression library
Content: the 300 genes whose expression follows the factor's most closely across GTEx samples

Co-expressed genes (300):
SVIL, MAP3K20, AMOTL1, TOR1AIP1, MITF, CSDE1, SMAD4, NFIC, SYNPO2, POPDC1, TAB2, CUEDC1, FBXO30, VCL, MAF1, DNAJB5, TBC1D1, EPM2A, SLC2A4, CFL2, RERE, PALLD, ZNF639, HSPB8, JPH2,
IPO7, SYNC, NEXN, PCMTD1, SYNM, FYCO1, SCMH1, MLXIP, CAPN7, CTF1, NEK9, EHBP1L1, MBNL1-AS1, KANK2, DMD, NXN, DDX41, HDAC4, FILIP1, BRD3, TSTD2, KIF13A, PGM5, SRF, PPP1CB,
PDZRN3, ANO6, DIP2C, PPP1R12B, PYGO1, DDX19A, TTC23, BMPR1A, BAG2, SLMAP, SETD7, MSRB3, RAP1A, GTF2IRD2B, ZFX, TEAD1, SPEG, PDLIM3, ASB2, CCDC9B, SORBS1, SYDE2, STRN3, ZNF181, PBX1,
FHL1, SGCB, UBE2Q2, SSPN, GYG1, ARIH2, ZSCAN21, KPNA4, GPC4, MEF2D, CAPZA2, DMPK, GTF2IRD2, ADCY9, C22orf39, KATNB1, RWDD1, MYLK, TPM1, ZNF70, PDE4D, OTUB1, ZEB1, KCNQ4, ANGPTL1,
ZNF322, KLHL21, CCDC69, UBE3A, E2F6, LSM14A, CNBP, RDH14, GNPAT, PPP1R12A, DUSP3, SETD3, NIBAN1, ANTXR2, DES, TMEM245, CALD1, NFE2L1, COQ7, ZNF354C, FERMT2, POPDC1-AS1, FLII, SBDS, PAK6,
CLIP1, ANAPC16, TTF1, SMTN, KCNMB1, THRAP3, WNT9A, CLCC1, ILK, TGFB1I1, PAIP1, PRKRA, POLR3GL, PARVA, PRKAB2, DAG1, EML1, UBR1, FBXO32, WWTR1, SGCA, DEPTOR, CHRAC1, ICE1, DET1,
ZNF106, HOXA4, SPTBN2, LPP, USP9X, LARP7, FAM20B, UBXN2A, CBLL1, SPOP, NRP2, HMGN3-AS1, INPPL1, RBPMS, LIMS2, SIX5, ZDHHC4, TPM2, PCGF6, ARHGAP10, PURA, ZNF407, UTP11, BECN1, RWDD4,
TMOD1, CUL5, HACD1, FOXP2, PRDM11, RAB23, MYH11, MRGPRF, KPNA1, PRKAR2A, RNF150, SAP30L, CASP8AP2, MBNL1, ACVR2B-AS1, DHX35, KCNMA1, WBP4, ITGA1, RGP1, B3GNT4, PPP6R3, GDNF, EYA4, B3GALNT2,
ERCC6L2, TTC33, TIGD7, PRKAA2, STON1, MAVS, PM20D2, ZFHX3, VEZT, SNX13, KIAA1143, SETBP1, ATE1, ZNF197, THAP1, TLN1, COPS2, C10orf143, SOS2, LMOD1, KIFC2, USP34, ZBTB26, HECTD1, HCG11,
USO1, ARF5, TOB2, JMY, IMMP2L, CHURC1, TSLIG3C, ECPAS, IPO8, TOP6BL, MAMDC2, ABCC9, DHX29, HSPB6, KLHL23, KPNA6, PPFIA3, ATP6V0C, PPIA, BTBD7, UBR3, KPNA3, ZBTB38, RGMA, NIPSNAP2,
PLCD4, ZNG1B, ROR2, PDLIM7, ALPK3, TNS1, SGCD, ATP6V1A, RAP2C-AS1, GIN1, AP1S1, MMGT1, MYL9, SNORA31B, CNN1, YTHDF3, ANKRD27, RPRD2, USP19, HCFC2, GJC1, EIPR1, CDC37L1, MYOCD, ZNF784,
DPH3, SQSTM1, PHF20, CDC73, HIPK3, CMIP, TACR2, TEAD3, ATP6V1F, PHKA1, DPF2, NT5DC3, FAM234A, SLC38A1, UFSP2, TMEM64, CUL4A, FBXL19, TAF5L, RRP15, SLAIN2, SETD1B, CCDC127, ZCWPW2, IP6K3

Transcription factor: VEZF1 (vascular endothelial zinc finger 1)
